Organism: Sus scrofa
Source: Gene Ontology annotations
Aspect: biological process
Evidence codes: IEA electronic annotation

Genes annotated directly (1):
- LOC100525350 (polyprenal reductase): involved in, IEA

GO term: polyprenol catabolic process
The chemical reactions and pathways resulting in the breakdown of polyprenols, prenols with more than 4 isoprenoid residues, which may be all-trans, or a mixture of cis and trans.
Identifier: GO:0016095
Synonyms: polyprenol breakdown; polyprenol catabolism; polyprenol degradation
Parent terms: is a isoprenoid catabolic process; is a polyprenol metabolic process; is a alcohol catabolic process
